# autosomal dominant limb-girdle muscular dystrophy type 2

Organism: Xenopus laevis
Source: Alliance of Genome Resources disease annotations
Evidence codes: IEA electronic annotation

An autosomal dominant limb-girdle muscular dystrophy that has material basis in heterozygous mutation in the TNPO3 gene on chromosome 7q32.

Associated genes (2):
- tnpo3.L (transportin 3 L homeolog): implicated via orthology, IEA based on TNPO3 (Hsa)
- tnpo3.S (transportin 3 S homeolog): implicated via orthology, IEA based on TNPO3 (Hsa)

Identifier: DOID:0110304
Synonyms: autosomal dominant limb-girdle muscular dystrophy type 1F; LGMD1F; muscular dystrophy limb-girdle type 1F
Parent terms: is a autosomal dominant limb-girdle muscular dystrophy
